Organism: Schizosaccharomyces pombe
Source: Gene Ontology annotations
Aspect: molecular function
Evidence codes: IBA biological aspect of ancestor

Genes annotated directly (2):
- caf5: enables, IBA
- mfs1: enables, IBA

GO term: fluconazole transmembrane transporter activity
Enables the transfer of fluconazole from one side of a membrane to the other. Fluconazole is an antifungal drug used for oral candidiasis and cryptococcal meningitis; it is still under study for treatment of vaginal candidiasis and other fungal infections.
Identifier: GO:0015244
Parent terms: is a alcohol transmembrane transporter activity; is a azole transmembrane transporter activity
